Organism: Homo sapiens
Source: miEAA, miRBase Seed family mature

microRNAs (5):
- hsa-miR-181a-5p
- hsa-miR-181b-5p
- hsa-miR-181c-5p
- hsa-miR-181d-5p
- hsa-miR-4262

microRNA set: ACAUUCA
